Epithelial cell, Undefined, Undefined
Mus musculus, CellMarker 2.0

Cell Ontology: CL:0000066
Papers: Cross-tissue organization of the fibroblast lineage. Nature 2021 (PMID 33981032)
Tissue: Undefined
Condition: Undefined

Marker genes (1):
- Epcam (epithelial cell adhesion molecule): experiment (PMID 33981032)
